Organism: Caenorhabditis elegans
Source: Alliance of Genome Resources disease annotations
Evidence codes: IEA electronic annotation

Associated genes (2):
- ceh-10 (Homeobox protein ceh-10): implicated via orthology, IEA based on VSX1 (Hsa)
- unc-30 (Homeobox domain-containing protein;Homeobox protein unc-30): implicated via orthology, IEA based on PITX3 (Hsa), Pitx3 (Mmu)

Further genes annotated to more specific terms (4):
pxn-1, pxn-2, vab-3, ZC250.2

Disease: anterior segment dysgenesis
An eye disease that is characterized by iris hypoplasia, an enlarged or reduced corneal diameter, corneal vascularization and opacity, posterior embryotoxon, corectopia, polycoria, an abnormal iridocorneal angle, ectopia lentis, and anterior synechiae between the iris and posterior corneal surface and is located in the anterior segment of the eye.
Identifier: DOID:0060648
Synonyms: anterior segment anomalies; anterior segment developmental anomaly; anterior segment mesenchymal dysgenesis; anterior segment ocular dysgenesis; ASMD; ASOD
Parent terms: is a monogenic disease; is a sclerocornea; is a syndrome; is a iris disease; is a Eye Abnormalities
Child terms with annotated genes: anterior segment dysgenesis 1 (1); anterior segment dysgenesis 4 (1); anterior segment dysgenesis 5 (2); anterior segment dysgenesis 7 (2)
